GO term: establishment or maintenance of cytoskeleton polarity
Species: Candida albicans SC5314
Database: Gene Ontology annotations
Description: Any cellular process that results in the specification, formation or maintenance of polarized cytoskeletal structures.
Identifier: GO:0030952
Parent terms: is a cytoskeleton organization; is a establishment or maintenance of cell polarity
Child terms with annotated genes: establishment or maintenance of actin cytoskeleton polarity (6); establishment or maintenance of microtubule cytoskeleton polarity (2)
Aspect: biological process
Evidence codes: IEA electronic annotation; IMP mutant phenotype

Genes annotated directly (2):
- TPD3 (protein phosphatase 2A structural subunit): acts upstream of or within, IEA
- SPA2 (Spa2p): acts upstream of or within, IMP PMID:12940995

Further genes annotated to more specific terms (8):
- BUD14 (protein phosphatase regulator)
- KIN2 (serine/threonine protein kinase)
- RGD3 (Rgd3p)
- RHO2 (Rho family GTPase)
- KAR3 (Kar3p)
- CAALFM_CR07190WA (uncharacterized protein)
- STU2
- AGE3 (Age3p)
